PMC9314667-Table 1.xlsx-Regulons-E2F1 E2F1
Homo sapiens, Enrichr library Rummagene transcription factors

Study: PMC9314667
Set type: gene sets mined from supplementary tables of open-access papers
Resource: https://rummagene.com/

Genes (616):
AAGAB, ABCA2, ABCB1, ABCG2, ACD, ADAMTS6, ADAT1, ADCK2, ADCY3, ADK, ADNP, AEBP2, AFG3L2, AKAP1, ALDH1B1, ALG8, ALMS1, ALPK2, AMMECR1, ANKLE2, ANKRD26, ANKRD39, APEX2, APLN, ARAP1,
ARHGAP11A, ARHGAP42, ARHGEF18, ARHGEF26, ARID1B, ARL13B, ASAP1, ASCC2, ASF1B, ATAD2, ATAD3A, ATAD3B, ATAD3C, ATAD5, ATP13A2, ATP13A3, ATP5F1E, ATP5F1EP2, ATP5MC1, ATP6V1F, ATP8B1, ATXN7L1, AVEN, B3GNT9, BAIAP2L1,
BARD1, BAZ1B, BCAM, BCL2, BCL7A, BCL7C, BCR, BDH1, BICC1, BLM, BRCA1, BRCA2, BRD3, BRI3BP, BRIP1, BTG3, C1QBP, CACNB3, CAD, CALB2, CAMK2G, CAMK4, CARD6, CARNMT1, CASC3,
CASP2, CBY1, CCDC127, CCDC14, CCDC6, CCDC93, CCK, CCN2, CCND3, CCNE1, CCNE2, CCNF, CD83, CDC25A, CDC6, CDCA7, CDCA7L, CDK10, CDT1, CENPB, CENPO, CEP135, CEP152, CEP295, CERK,
CFAP410, CHAF1A, CHAF1B, CHD7, CHML, CHUK, CIZ1, CLIP2, CLN6, CLSPN, CLTB, CMIP, CMPK1, CMTM4, CNNM3, CNOT6L, CPA2, CPAP, CPLANE1, CPNE2, CPNE7, CPOX, CREB5, CRELD2, CRISPLD1,
CRKL, CSF1, CSNK1G2, CSRP2, CTDSPL, CTNNAL1, CUL1, CYB5A, CYBA, DAPK3, DCLRE1B, DCTPP1, DDIAS, DDRGK1, DDX11, DDX11L8, DDX12P, DENND2A, DGCR6, DGCR6L, DGCR8, DGKH, DHTKD1, DHX35, DIP2C,
DISC1, DLG5, DNA2, DNAJC5, DNAJC9, DOCK5, DOCK9, DONSON, DPP7, DRD2, DSG2, DSN1, DTL, DUT, E2F1, E2F2, E2F7, E2F8, EED, EEF1A2, EFEMP1, EFNA5, EIF4A3, EIF4EBP2, ELF4,
ELOVL5, ELOVL6, EME1, EMSY, ENDOG, EP400, EPHA5, EPN1, ERAP1, ESRRA, EVL, EXO1, EZH2, FAAP100, FAHD2A, FAHD2B, FAM111A, FAM168B, FAM20C, FANCA, FANCB, FANCD2, FANCM, FBXO43, FBXO45,
FBXO5, FEN1, FGD6, FGF2, FHOD1, FIGNL1, FKBP4, FKBP9, FN3KRP, FNIP2, FOXK2, FOXN3, FOXP4, FOXRED2, FRYL, FSD1L, FXR2, GAA, GABRA2, GAN, GATAD2A, GCH1, GCSH, GEN1, GFOD1,
GGA2, GGCT, GINS1, GINS2, GIT1, GMNN, GNA11, GPC1, GPD2, GPR161, GPRIN1, GPT2, GSK3A, GSTCD, H1-1, H1-5, H2AC12, H2AC20, H4C1, H4C11, H4C12, H4C13, H4C14, H4C15, H4C16,
H4C2, H4C3, H4C4, H4C5, H4C6, H4C8, H4C9, HAPLN3, HAUS1, HDAC9, HDGFL3, HEG1, HELLS, HIP1, HIRIP3, HIVEP1, HNRNPA0, HNRNPAB, HS2ST1, ICMT, IDE, IFNAR2, IL7, IMPDH1, INF2,
INHBB, INPP4A, INPP5E, ITGAV, JOSD1, JUN, KANK2, KCTD3, KIAA1549, KIF16B, KIF1B, KIF1C, KIF3B, KLC1, KLHL22, KLHL23, KLHL8, KYAT1, LDHC, LDLRAP1, LDOC1, LGALS8, LIG1, LIN52, LPCAT1,
LPIN2, LRP12, LRRC1, LRRC20, LSM2, LYPD6, MAGT1, MAMLD1, MAN2A2, MANEAL, MAP3K5, MAP3K6, MARK2, MARVELD1, MASTL, MBD2, MBD3, MBTPS1, MCM10, MCM2, MCM3, MCM4, MCM5, MCM6, MCM7,
MCM8, MDFIC, ME2, MED15, MFF, MICOS10-NBL1, MLKL, MMP3, MMS22L, MOSPD1, MRM2, MRPL41, MSH2, MT1X, MT2A, MTMR2, MTMR4, MYBL1, MYBL2, MYO19, MYO5B, MYO9A, NAAA, NACC1, NAT14,
NBL1, NCS1, NECTIN3, NEK6, NEK7, NETO2, NF2, NFATC2IP, NFX1, NHERF1, NIBAN1, NIPA2, NLN, NPAT, NQO2, NR2C2AP, NR5A2, NRXN3, NSD2, NSD3, NTAQ1, NTN4, NUP188, NUP62, NUP85,
NXN, NXT1, OGDH, ORC6, OSGIN2, P3H2, PANK2, PAQR4, PAQR8, PARP12, PASK, PAWR, PCGF6, PCNA, PDE7A, PDS5B, PEDS1, PEDS1-UBE2V1, PEX10, PID1, PIP4K2C, PIP4P1, PITPNA, PKMYT1, PMAIP1,
POFUT1, POLA1, POLA2, POLD3, POLE, POLE2, POLH, POLR2J, POLR2J2, POLR2J3, POLR3H, POP7, POU4F1, PPIF, PPP1R12B, PPP4R1, PPRC1, PRKCA, PRPS2, PSMC3IP, PTPRB, PYCR3, PYGO2, RAB5IF, RABIF,
RAD18, RAD51, RAD54B, RAD54L, RAD9A, RALY, RANBP1, RAPGEF1, RASSF7, RBBP4, RBBP8, RBL1, RBM17, RC3H2, RCC1L, RCC2, RCN2, RDH13, RECQL, REPS1, RFC3, RFC4, RFLNB, RFTN1, RGS7,
RHPN1, RIF1, RING1, RMI1, RNF168, RNPEP, RNPEPL1, ROCK1, RPA2, RPL31, RPS6KB2, RUNX1, RUSC1, SAMD1, SAMD12, SANBR, SAP130, SCMH1, SCN1B, SDC1, SEC23B, SECISBP2, SEMA3D, SF1, SF3B3,
SFI1, SGO1, SH2B1, SH3BP4, SHLD2, SIPA1L2, SIVA1, SLBP, SLC12A4, SLC16A14, SLC19A2, SLC25A1, SLC25A19, SLC25A22, SLC25A37, SLC25A44, SLC29A1, SLC35D1, SLC39A9, SLC43A1, SLC66A2, SLC7A1, SLCO3A1, SMCHD1, SMG6,
SMPD1, SMYD4, SNAP29, SNRNP70, SNX5, SOAT1, SPC24, SPECC1, SPECC1L, SPG21, SPIN4, SPIRE1, SPIRE2, SPOPL, SPTBN2, SRSF2, SSBP4, ST3GAL3, STARD7, STK32B, STMN3, STRN4, SUN1, SUSD1, SYCP2,
SYNC, SYNE2, SYTL2, TAF4, TBC1D10B, TBCD, TCAF1, TCF19, TCF3, TCIRG1, TEAD4, TEDC2, TELO2, TERF2, THAP7, TIMM8A, TLCD3A, TMEM131, TMEM132A, TMEM156, TMEM170A, TMEM218, TMEM64, TMEM65, TMPO,
TNFAIP8, TNIP2, TOMM40, TOPBP1, TP53I11, TPBG, TPRN, TRA2A, TRAF4, TRAPPC10, TREX1, TRIM26, TRIM37, TRIM56, TRIO, TRPC1, TSEN54, TSPAN5, TTI1, TUFT1, TWSG1, TYMS, TYRO3, UBAC1, UBE2J1,
UCK1, UNG, UPF1, USP1, USP31, USP37, USP39, VAPB, VAV2, VIT, VWA1, WDHD1, WDR6, WDR76, WDR90, WWC1, XRCC2, XRCC3, YEATS4, YWHAB, YWHAH, ZC3H18, ZC3HAV1, ZCCHC3, ZDHHC13,
ZDHHC2, ZDHHC6, ZFYVE19, ZMYND19, ZNF107, ZNF208, ZNF236, ZNF469, ZNF646, ZNF672, ZNF729, ZNF865, ZNF880, ZNF91, ZNF99, ZSCAN2
